Organism: Candida parapsilosis CDC317
Source: Gene Ontology annotations
Aspect: molecular function
Evidence codes: IEA electronic annotation

Genes annotated directly: enables, IEA (5):
CPAR2_407680, CPAR2_801550, DDC1, RHO1, TEM1

GO term: signaling adaptor activity
The binding activity of a molecule that brings together two or more molecules in a signaling pathway, permitting those molecules to function in a coordinated way. Adaptor molecules themselves do not have catalytic activity.
Identifier: GO:0035591
Synonyms: signaling protein recruiting activity; signalling adaptor activity
Parent terms: is a protein-macromolecule adaptor activity
